Gene list: hsa-miR-562
Species: Homo sapiens
Database: Harmonizome dataset MiRTarBase microRNA Targets
Description: microRNA 562. microRNAs (miRNAs) are short (20-24 nt) non-coding RNAs that are involved in post-transcriptional regulation of gene expression in multicellular organisms by affecting both the stability and translation of mRNAs. miRNAs are transcribed by RNA polymerase II as part of capped and polyadenylated primary transcripts (pri-miRNAs) that can be either protein-coding or non-coding. The primary transcript is cleaved by the Drosha ribonuclease III enzyme to produce an approximately 70-nt stem-loop precursor miRNA (pre-miRNA), which is further cleaved by the cytoplasmic Dicer ribonuclease to generate the mature miRNA and antisense miRNA star (miRNA*) products. The mature miRNA is incorporated into a RNA-induced silencing complex (RISC), which recognizes target mRNAs through imperfect base pairing with the miRNA and most commonly results in translational inhibition or destabilization of the target mRNA. The RefSeq represents the predicted microRNA stem-loop. [provided by RefSeq, Sep 2009] (NCBI Entrez Gene Database, 693147)
Link: http://mirtarbase.mbc.nctu.edu.tw/php/detail.php?mirtid=MIRT000035
Set type: microRNA
Association: target gene-microRNA associations from low-throughput or high-throughput microRNA targeting studies
Measurement: association by data aggregation

Genes (3):
EYA1, MET, PSEN1
